Organism: Homo sapiens
Source: miEAA, miRTarBase mature

microRNAs (2):
- hsa-miR-16-5p
- hsa-let-7a-5p

microRNA set: ARG2
